Organism: Homo sapiens
Source: miEAA, MNDR precursor

microRNAs (10):
- hsa-mir-150
- hsa-mir-214
- hsa-mir-191
- hsa-mir-22
- hsa-mir-376c
- hsa-mir-31
- hsa-mir-145
- hsa-mir-127
- hsa-mir-424
- hsa-mir-204

microRNA set: Intrahepatic cholangiocarcinoma
